DNA-binding transcription factor activity (GO:0003700)
Sus scrofa, miEAA, GO Annotations indirect mature

microRNAs (1):
- ssc-miR-130b-3p
